GO term: citrate transport
Species: Macaca mulatta
Database: Gene Ontology annotations
Description: The directed movement of citrate, 2-hydroxy-1,2,3-propanetricarboxylate, into, out of or within a cell, or between cells, by means of some agent such as a transporter or pore.
Identifier: GO:0015746
Parent terms: is a tricarboxylic acid transport
Child terms with annotated genes: mitochondrial citrate transmembrane transport (1)
Aspect: biological process
Evidence codes: IBA biological aspect of ancestor; IEA electronic annotation

Genes annotated directly (3):
- SLC13A3 (solute carrier family 13 member 3): involved in, IBA
- SLC13A5 (solute carrier family 13 member 5): involved in, IEA; IBA
- SFXN5 (sideroflexin 5): involved in, IBA

Further genes annotated to more specific terms (1):
- SLC25A1 (solute carrier family 25 member 1)
